# opsin binding

Organism: Homo sapiens
Source: Gene Ontology annotations
Aspect: molecular function
Evidence codes: IBA biological aspect of ancestor; IEA electronic annotation

Binding to an opsin, any of a group of hydrophobic, integral membrane glycoproteins located primarily in the disc membrane of rods or cones, involved in photoreception.

Genes annotated directly (1):
- PRCD (photoreceptor disc component): enables, IBA; IEA

Genes annotated directly: enables, IEA (4):
- ARR3 (arrestin 3)
- IFT20 (intraflagellar transport 20)
- SAG (S-antigen visual arrestin)
- SPTBN5 (spectrin beta, non-erythrocytic 5)

Identifier: GO:0002046
Parent terms: is a protein binding
